# D-sedoheptulose 7-phosphate isomerase activity

Organism: Pseudomonas aeruginosa PAO1
Source: Gene Ontology annotations
Aspect: molecular function
Evidence codes: IEA electronic annotation

Catalysis of the reaction: D-sedoheptulose-7-phosphate = D-alpha,beta-D-heptose 7-phosphate.

Genes annotated directly (1):
- PA4425 (phosphoheptose isomerase): enables, IEA

Identifier: GO:0008968
Synonyms: phosphoheptose isomerase activity
Parent terms: is a intramolecular phosphotransferase activity
